DNA Methylation R-HSA-5334118
Homo sapiens, Enrichr library Reactome 2022

Set type: genes taking part in a curated pathway
Resource: https://reactome.org/download-data

Genes (34):
DNMT1, DNMT3A, DNMT3B, DNMT3L, H2AB1, H2AC14, H2AC19, H2AC20, H2AC4, H2AC6, H2AC7, H2AJ, H2AX, H2AZ1, H2AZ2, H2BC1, H2BC11, H2BC12, H2BC12L, H2BC13, H2BC14, H2BC15, H2BC17, H2BC21, H2BC26,
H2BC3, H2BC4, H2BC5, H2BC9, H3-3B, H3C13, H3C7, H4C15, UHRF1
